Organism: Dictyostelium discoideum
Source: Gene Ontology annotations
Aspect: molecular function
Evidence codes: IBA biological aspect of ancestor

Genes annotated directly (2):
- DDB_G0288863 (hypothetical protein): enables, IBA
- DDB_G0291332 (hypothetical protein): enables, IBA

GO term: 1-acylglycerol-3-phosphate O-acyltransferase activity
Catalysis of the reaction: acyl-CoA + 1-acyl-sn-glycerol-3-phosphate = CoA + 1,2-diacyl-sn-glycerol-3-phosphate.
Identifier: GO:0003841
Synonyms: 1-acyl-sn-glycerol-3-phosphate acyltransferase activity; lysophosphatidate acyltransferase activity
Parent terms: is a acylglycerol O-acyltransferase activity; is a lysophosphatidic acid acyltransferase activity
